# spondylometaphyseal dysplasia

Organism: Homo sapiens
Source: Rat Genome Database disease ontology annotations
Evidence codes: IAGP association of genotype and phenotype

An osteochondrodysplasia characterized by platyspondyly (flattened vertebrae) and marked hip and knee metaphyseal lesions.

Genes annotated directly (6):
- COL2A1 (collagen type II alpha 1 chain): IAGP from ClinVar PMID:12429249; IAGP from ClinVar PMID:21472893; IAGP from ClinVar PMID:25741868
- COL9A3 (collagen type IX alpha 3 chain): IAGP from ClinVar PMID:25741868
- EFL1 (elongation factor like GTPase 1): IAGP from ClinVar PMID:25741868
- FN1 (fibronectin 1): IAGP from ClinVar; IAGP from ClinVar PMID:25741868
- RPL13 (ribosomal protein L13): IAGP from ClinVar PMID:23956136
- TONSL (tonsoku like, DNA repair protein): IAGP from ClinVar PMID:25741868

Further genes annotated to more specific terms (11):
- ACP5 (acid phosphatase 5, tartrate resistant)
- CFAP410 (cilia and flagella associated protein 410)
- GPX4 (glutathione peroxidase 4)
- LBR (lamin B receptor)
- MIA3 (MIA SH3 domain ER export factor 3)
- PAM16 (presequence translocase associated motor 16)
- PCYT1A (phosphate cytidylyltransferase 1A, choline)
- PLCB3 (phospholipase C beta 3)
- PRKG2 (protein kinase cGMP-dependent 2)
- TRIP11 (thyroid hormone receptor interactor 11)
- TRPV4 (transient receptor potential cation channel subfamily V member 4)

Identifier: DOID:0112295
Synonyms: SMD; spondylometaphyseal dysplasia (Smd); spondylometaphyseal dysplasias
Parent terms: is a osteochondrodysplasia
Child terms with annotated genes: spondylometaphyseal dysplasia Kozlowski type (1); spondylometaphyseal dysplasia Algerian type (1); spondylometaphyseal dysplasia corner fracture type (2); spondylometaphyseal dysplasia Sedaghatian type (1); axial spondylometaphyseal dysplasia (1); spondylometaphyseal dysplasia with cone-rod dystrophy (1); spondylometaphyseal dysplasia with corneal dystrophy (1); spondylometaphyseal dysplasia Megarbane-Dagher-Melike type (1); Spondylometaphyseal Dysplasia Pagnamenta Type (1); Odontochondrodysplasia (2); Combined Immunodeficiency with Autoimmunity and Spondylometaphyseal Dysplasia (1); Anadysplasia-Like, Spontaneously Remitting Spondylometaphyseal Dysplasia (1); Spondyloenchondrodysplasia (1)
